# pyruvate kinase activity (GO:0004743)

Organism: Mus musculus
Source: miEAA, GO Annotations indirect mature

microRNAs (1):
mmu-miR-122-5p
